Organism: Homo sapiens
Source: KEA3, mentha library
Content: binding partners from mentha

Interacting proteins (97):
- AARSD1 (alanyl-tRNA synthetase domain containing 1)
- ACTA2 (actin alpha 2, smooth muscle)
- AGTRAP (angiotensin II receptor associated protein)
- AIFM1 (apoptosis inducing factor mitochondria associated 1)
- ASS1 (argininosuccinate synthase 1)
- ATP5F1B (ATP synthase F1 subunit beta)
- ATP5MK (ATP synthase membrane subunit k)
- BAD (BCL2 associated agonist of cell death)
- BAG2 (BAG cochaperone 2)
- BRAF (B-Raf proto-oncogene, serine/threonine kinase)
- CALU (calumenin)
- CBY1 (chibby 1, beta catenin antagonist)
- CCDC22 (CCC complex scaffolding subunit CCDC22)
- CDC37 (cell division cycle 37, HSP90 cochaperone)
- CHD6 (chromodomain helicase DNA binding protein 6)
- COPS3 (COP9 signalosome subunit 3)
- CPS1 (carbamoyl-phosphate synthase 1)
- CSNK2B (casein kinase 2 beta)
- CTNNA1 (catenin alpha 1)
- DDX5 (DEAD-box helicase 5)
- DIDO1 (death inducer-obliterator 1)
- DNAJA1 (DnaJ heat shock protein family (Hsp40) member A1)
- DNAJA2 (DnaJ heat shock protein family (Hsp40) member A2)
- DPM1 (dolichyl-phosphate mannosyltransferase subunit 1, catalytic)
- E2F6 (E2F transcription factor 6)
- EEF2 (eukaryotic translation elongation factor 2)
- EFEMP1 (EGF-like fibulin extracellular matrix protein 1)
- EMD (emerin)
- FBXO6 (F-box protein 6)
- FKBP5 (FKBP prolyl isomerase 5)
- GNA12 (G protein subunit alpha 12)
- HERC2 (HECT and RLD domain containing E3 ubiquitin protein ligase 2)
- HIPK4 (homeodomain interacting protein kinase 4)
- HRAS (HRas proto-oncogene, GTPase)
- HSP90AA1 (heat shock protein 90 alpha family class A member 1)
- HSP90AB1 (heat shock protein 90 alpha family class B member 1)
- HSP90B1 (heat shock protein 90 beta family member 1)
- HSPB1 (heat shock protein family B (small) member 1)
- IRAK2 (interleukin 1 receptor associated kinase 2)
- IRF7 (interferon regulatory factor 7)
- JAK3 (Janus kinase 3)
- KIFBP (kinesin family binding protein)
- KLHL12 (kelch like family member 12)
- KRAS (KRas proto-oncogene, GTPase)
- LRRC59 (leucine rich repeat containing 59)
- MAP2K1 (mitogen-activated protein kinase kinase 1)
- MAP2K2 (mitogen-activated protein kinase kinase 2)
- MLF1 (myeloid leukemia factor 1)
- MLH1 (mutL homolog 1)
- MYO18A (myosin XVIIIA)
- NELFCD (negative elongation factor complex member C/D)
- NRAS (NRAS proto-oncogene, GTPase)
- NUDCD1 (NudC domain containing 1)
- NUDT14 (nudix hydrolase 14)
- P4HA2 (prolyl 4-hydroxylase subunit alpha 2)
- P4HB (prolyl 4-hydroxylase subunit beta)
- PBK (PDZ binding kinase)
- PIK3R1 (phosphoinositide-3-kinase regulatory subunit 1)
- PKM (pyruvate kinase M1/2)
- PPP5C (protein phosphatase 5 catalytic subunit)
- PPP6C (protein phosphatase 6 catalytic subunit)
- PRPF6 (pre-mRNA processing factor 6)
- RAB3IP (RAB3A interacting protein)
- RABGGTB (Rab geranylgeranyltransferase subunit beta)
- RCN1 (reticulocalbin 1)
- RCN2 (reticulocalbin 2)
- RIPK4 (receptor interacting serine/threonine kinase 4)
- RNF2 (ring finger protein 2)
- RPL37 (ribosomal protein L37)
- RPL39 (ribosomal protein L39)
- RPL39P5 (ribosomal protein L39 pseudogene 5)
- RRAS (RAS related)
- RRAS2 (RAS related 2)
- SDF4 (stromal cell derived factor 4)
- SFN (stratifin)
- SLC25A1 (solute carrier family 25 member 1)
- SLC25A13 (solute carrier family 25 member 13)
- SLC25A22 (solute carrier family 25 member 22)
- STUB1 (STIP1 homology and U-box containing protein 1)
- TCP1 (t-complex 1)
- TECR (trans-2,3-enoyl-CoA reductase)
- TESK1 (testis associated actin remodelling kinase 1)
- TIMM44 (translocase of inner mitochondrial membrane 44)
- TIMM50 (translocase of inner mitochondrial membrane 50)
- TIRAP (TIR domain containing adaptor protein)
- TRIM28 (tripartite motif containing 28)
- TUBA1A (tubulin alpha 1a)
- TUBA4A (tubulin alpha 4a)
- TUBB6 (tubulin beta 6 class V)
- WNK1 (WNK lysine deficient protein kinase 1)
- YBX3 (Y-box binding protein 3)
- YWHAB (tyrosine 3-monooxygenase/tryptophan 5-monooxygenase activation protein beta)
- YWHAE (tyrosine 3-monooxygenase/tryptophan 5-monooxygenase activation protein epsilon)
- YWHAG (tyrosine 3-monooxygenase/tryptophan 5-monooxygenase activation protein gamma)
- YWHAH (tyrosine 3-monooxygenase/tryptophan 5-monooxygenase activation protein eta)
- YWHAQ (tyrosine 3-monooxygenase/tryptophan 5-monooxygenase activation protein theta)
- YWHAZ (tyrosine 3-monooxygenase/tryptophan 5-monooxygenase activation protein zeta)

Kinase: ARAF (A-Raf proto-oncogene, serine/threonine kinase)
